Cell type: Myeloid derived suppressor cell (MDSC), Undefined, Undefined
Species: Homo sapiens
Database: CellMarker 2.0
Cell Ontology: CL:0000889
Papers: Neutrophil plasticity in the tumor microenvironment. Blood 2019 (PMID 30898857)
Tissue: Undefined
Condition: Undefined

Marker genes (4):
- CD14 (CD14 molecule): review (PMID 30898857)
- ITGAM (integrin subunit alpha M): review (PMID 30898857)
- FCGR3A (Fc gamma receptor IIIa): reported as CD16; review (PMID 30898857)
- CD33 (CD33 molecule): review (PMID 30898857)
